Kinase: ULK3 (unc-51 like kinase 3)
Species: Homo sapiens
Database: PTMsigDB
Category: kinase substrate sites from in vitro kinase-to-phosphosite screens

Substrates and sites (107):
- ABCF1 (ATP binding cassette subfamily F member 1): S105
- ACACA (acetyl-CoA carboxylase alpha): S1766
- ACBD3 (acyl-CoA binding domain containing 3): S316
- ACLY (ATP citrate lyase): S478
- ALDOA (aldolase, fructose-bisphosphate A): S354
- ANXA2 (annexin A2): S26
- ANXA5 (annexin A5): S37
- ARCN1 (archain 1 coat protein complex I subunit delta): S165
- ARFGAP1 (ARF GTPase activating protein 1): S174; S246; S348
- ARHGDIA (Rho GDP dissociation inhibitor alpha): S148
- ATXN2L (ataxin 2 like): S272
- CALR (calreticulin): S195
- CALU (calumenin): S300
- CARS1 (cysteinyl-tRNA synthetase 1): S388
- CAST (calpastatin): S380
- CCT4 (chaperonin containing TCP1 subunit 4): T201
- CLASP2 (cytoplasmic linker associated protein 2): S1027
- CLNS1A (chloride nucleotide-sensitive channel 1A): S195; S197
- CPS1 (carbamoyl-phosphate synthase 1): S537
- CTNNA1 (catenin alpha 1): S655
- CYCS (cytochrome c, somatic): S48
- DDX3X (DEAD-box helicase 3 X-linked): S83
- DYNC1I2 (dynein cytoplasmic 1 intermediate chain 2): S104
- EEF1D (eukaryotic translation elongation factor 1 delta): S162; S71
- EIF3B (eukaryotic translation initiation factor 3 subunit B): S185
- EIF3C (eukaryotic translation initiation factor 3 subunit C): S754
- EIF4A1 (eukaryotic translation initiation factor 4A1): S300
- EIF4B (eukaryotic translation initiation factor 4B): S406
- ENO1 (enolase 1): S310
- EPS15L1 (epidermal growth factor receptor pathway substrate 15 like 1): S374
- FLNA (filamin A): S1081
- GAPDH (glyceraldehyde-3-phosphate dehydrogenase): S151
- GBE1 (1,4-alpha-glucan branching enzyme 1): S75
- GRIPAP1 (GRIP1 associated protein 1): S635
- GTF2B (general transcription factor IIB): S92
- HNRNPA2B1 (heterogeneous nuclear ribonucleoprotein A2/B1): S324
- HNRNPH1 (heterogeneous nuclear ribonucleoprotein H1): S161
- HNRNPH3 (heterogeneous nuclear ribonucleoprotein H3): S167
- HNRNPK (heterogeneous nuclear ribonucleoprotein K): S396
- HNRNPM (heterogeneous nuclear ribonucleoprotein M): S579
- HNRNPU (heterogeneous nuclear ribonucleoprotein U): S59
- HSPA8 (heat shock protein family A (Hsp70) member 8): S362
- IL6ST (interleukin 6 cytokine family signal transducer): S778
- IMPDH2 (inosine monophosphate dehydrogenase 2): S416
- KIF5B (kinesin family member 5B): S950
- KLC1 (kinesin light chain 1): S524
- KRT18 (keratin 18): S319; S323
- LARP1 (La ribonucleoprotein 1, translational regulator): S471
- LDHB (lactate dehydrogenase B): S44
- LRPPRC (leucine rich pentatricopeptide repeat containing): S1029
- M0QZM1: S165
- MCM2 (minichromosome maintenance complex component 2): S170
- MCM6 (minichromosome maintenance complex component 6): S324
- MTA2 (metastasis associated 1 family member 2): S433
- MYH9 (myosin heavy chain 9): S1713
- NDRG3 (NDRG family member 3): S246
- NHSL3 (NHS like 3): S96
- NPM1 (nucleophosmin 1): S43
- NUMA1 (nuclear mitotic apparatus protein 1): S1229; S1149; S1792; S1750
- NUSAP1 (nucleolar and spindle associated protein 1): S347
- OTUD4 (OTU deubiquitinase 4): S945
- PARD3 (par-3 family cell polarity regulator): S962
- PARP1 (poly(ADP-ribose) polymerase 1): S542
- PCBP1 (poly(rC) binding protein 1): T229
- PDIA3 (protein disulfide isomerase family A member 3): S163
- PDIA4 (protein disulfide isomerase family A member 4): S468
- PFKP (phosphofructokinase, platelet): S783
- PGK1 (phosphoglycerate kinase 1): S87
- PHGDH (phosphoglycerate dehydrogenase): S287
- PKM (pyruvate kinase M1/2): S77
- PKN2 (protein kinase N2): S555; S567
- PLA2G4A (phospholipase A2 group IVA): S724
- PLIN3 (perilipin 3): S205; S163; T204
- PPP6R3 (protein phosphatase 6 regulatory subunit 3): S642
- PRDX6 (peroxiredoxin 6): S186
- PSEN1 (presenilin 1): S334
- PSMD4 (proteasome 26S subunit ubiquitin receptor, non-ATPase 4): S358; T264
- PXN (paxillin): S84
- Q5VTE0: S224
- RANBP2 (RAN binding protein 2): S3137
- RNF2 (ring finger protein 2): S143
- RPS3A (ribosomal protein S3A): S238
- RPS4X (ribosomal protein S4 X-linked): S204
- RPS5 (ribosomal protein S5): S75
- RPS7 (ribosomal protein S7): S4
- RRM1 (ribonucleotide reductase catalytic subunit M1): S780
- SART1 (spliceosome associated factor 1, recruiter of U4/U6.U5 tri-snRNP): S378
- SEPHS1 (selenophosphate synthetase 1): S6
- SF3B1 (splicing factor 3b subunit 1): S308; S322
- SHMT2 (serine hydroxymethyltransferase 2): S27; S31; S396
- SLC1A5 (solute carrier family 1 member 5): T304
- SLC7A5 (solute carrier family 7 member 5): S35
- SND1 (staphylococcal nuclease and tudor domain containing 1): S126
- SNU13 (small nuclear ribonucleoprotein 13): S118
- SVIL (supervillin): S488
- TIMM44 (translocase of inner mitochondrial membrane 44): S193
- TKT (transketolase): S439
- TP53BP1 (tumor protein p53 binding protein 1): S507
- TPD52L2 (TPD52 like 2): S21
- TRIM28 (tripartite motif containing 28): S417
- TWF1 (twinfilin actin binding protein 1): S142
- UCHL3 (ubiquitin C-terminal hydrolase L3): S126
- ULK3 (unc-51 like kinase 3): S316; S475
- VCP (valosin containing protein): S37
- WAPL (WAPL cohesin release factor): S231
- ZC3HAV1 (zinc finger CCCH-type containing, antiviral 1): S494
- ZNF326 (zinc finger protein 326): S131
